microRNA set: aggrephagy
Species: Mus musculus
Database: miEAA, miRPathDB GO Biological process mature

microRNAs (1):
mmu-miR-16-5p
